Organism: Homo sapiens
Source: Probes & Drugs

Targets (4):
- RBBP5 (RB binding protein 5, histone lysine methyltransferase complex subunit): biochemical pActivity 6.72
- WDR5 (WD repeat domain 5): biochemical pActivity 6.72
- ASH2L (ASH2 like, histone lysine methyltransferase complex subunit): biochemical pActivity 6.72
- KMT2A (lysine methyltransferase 2A): biochemical pActivity 6.72

Compound: PD128305
